# eye disease

Organism: Danio rerio
Source: Alliance of Genome Resources disease annotations
Further genes annotated only to more specific terms: 1656
Evidence codes: IEA electronic annotation; TAS traceable author statement

An eye and adnexa disease that is located in the eye.

Associated genes (41):
- col5a2a (collagen, type V, alpha 2a): implicated via orthology, IEA based on COL5A2 (Hsa)
- myrf (myelin regulatory factor): implicated, TAS PMID:31172260
- neo1a (neogenin 1a): marker via orthology, IEA based on Neo1 (Rno)
- tnfa (tumor necrosis factor a (TNF superfamily, member 2)): marker via orthology, IEA based on TNF (Hsa)
- mthfr (methylenetetrahydrofolate reductase (NAD(P)H)): implicated via orthology, IEA based on MTHFR (Hsa)
- col2a1b (collagen, type II, alpha 1b): implicated via orthology, IEA based on COL2A1 (Hsa)
- col5a2b (collagen, type V, alpha 2b): implicated via orthology, IEA based on COL5A2 (Hsa)
- fgfr1b (fibroblast growth factor receptor 1b): implicated via orthology, IEA based on FGFR1 (Hsa)
- tnfb (tumor necrosis factor b (TNF superfamily, member 2)): marker via orthology, IEA based on TNF (Hsa)
- mmp19 (matrix metallopeptidase 19): implicated via orthology, IEA based on MMP19 (Hsa)
- sox2 (SRY-box transcription factor 2): implicated via orthology, IEA based on SOX2 (Hsa)
- rgs9b (regulator of G protein signaling 9b): implicated via orthology, IEA based on RGS9 (Hsa)
- pax6b (paired box 6b): implicated via orthology, IEA based on PAX6 (Hsa), Pax6 (Rno)
- il10 (interleukin 10): implicated via orthology, IEA based on Il10 (Rno)
- tlr2 (toll-like receptor 2): marker via orthology, IEA based on TLR2 (Hsa)
- col18a1b (collagen type XVIII alpha 1 chain b): implicated via orthology, IEA based on COL18A1 (Hsa)
- rbp4 (retinol binding protein 4, plasma): implicated via orthology, IEA based on RBP4 (Hsa)
- pax6a (paired box 6a): implicated via orthology, IEA based on PAX6 (Hsa), Pax6 (Rno)
- fgfr1a (fibroblast growth factor receptor 1a): implicated via orthology, IEA based on FGFR1 (Hsa)
- tlr3 (toll-like receptor 3): marker via orthology, IEA based on TLR3 (Hsa)
- eya2 (EYA transcriptional coactivator and phosphatase 2): implicated via orthology, IEA based on eya (Dme)
- fgf2 (fibroblast growth factor 2): marker via orthology, IEA based on Fgf2 (Rno)
- hk1 (hexokinase 1): implicated via orthology, IEA based on HK1 (Hsa)
- col2a1a (collagen, type II, alpha 1a): implicated via orthology, IEA based on COL2A1 (Hsa)
- eya3 (EYA transcriptional coactivator and phosphatase 3): implicated via orthology, IEA based on eya (Dme)
- ndp (norrin cystine knot growth factor NDP): implicated via orthology, IEA based on NDP (Hsa)
- eya4 (EYA transcriptional coactivator and phosphatase 4): implicated via orthology, IEA based on eya (Dme)
- neo1b (neogenin 1b): marker via orthology, IEA based on Neo1 (Rno)
- fbxw11b (F-box and WD repeat domain containing 11b): implicated via orthology, IEA based on FBXW11 (Hsa)
- il1b (interleukin 1, beta): implicated via orthology, IEA based on IL1B (Hsa)
- il1fma (interleukin-1 family member A): marker via orthology, IEA based on IL1RN (Hsa)
- eya1 (EYA transcriptional coactivator and phosphatase 1): implicated via orthology, IEA based on eya (Dme)
- f2 (coagulation factor II, thrombin): implicated via orthology, IEA based on F2 (Hsa)
- rp1l1a (rp1 like 1a): implicated, TAS (ua5017) PMID:33007938
- tlr4ba (toll-like receptor 4b, duplicate a): marker via orthology, IEA based on TLR4 (Hsa)
- col18a1a (collagen type XVIII alpha 1 chain a): implicated via orthology, IEA based on COL18A1 (Hsa)
- stra6 (signaling receptor and transporter of retinol STRA6): implicated via orthology, IEA based on STRA6 (Hsa)
- ctns (cystinosin, lysosomal cystine transporter): implicated via orthology, IEA based on CTNS (Hsa)
- fbxw11a (F-box and WD repeat domain containing 11a): implicated via orthology, IEA based on FBXW11 (Hsa)
- rgs9a (regulator of G protein signaling 9a): implicated via orthology, IEA based on RGS9 (Hsa)
- pparg (peroxisome proliferator-activated receptor gamma): marker via orthology, IEA based on Pparg (Rno)

Identifier: DOID:5614
Synonyms: eye diseases; eye disorder
Parent terms: is a sensory system disease
Child terms with annotated genes: Cogan syndrome (2); agenesis of corpus callosum, cardiac, ocular, and genital syndrome (1); corneal disease (165); leprosy (48); amblyopia (7); microphthalmia (56); lens disease (196); scleral disease (3); globe disease (4); ocular motility disease (91); visual pathway disease (52); lacrimal apparatus disease (120); blindness (57); Marfan syndrome (35); glaucoma (165); optic nerve disease (233); pupil disease (8); uveal disease (238); conjunctival disease (73); eyelid disease (81); retinal disease (765); fundus dystrophy (258); Vision Disorders (104); eye adnexa disease (96); Eye Manifestations (1); Ocular Neovascularization (8); Hereditary Eye Diseases (506); Eye Neoplasms (44); Eye Hemorrhage (1); Eye Infections (27); Eye Abnormalities (166); ocular hypertension (184); orbital disease (96); vitreous disease (27); toxocariasis (1); eye degenerative disease (465); refractive error (80)
